Organism: Mus musculus
Source: miEAA, miRPathDB WikiPathways mature

microRNAs (1):
- mmu-miR-3063-3p

microRNA set: Nucleotide GPCRs
